# RPE reprogramming, dataset: b7fa50b488997cdff3f941198ee83779

Organism: Homo sapiens
Source: Enrichr library Enrichr Users Contributed Lists 2020
Set type: gene lists contributed by users
Resource: https://maayanlab.cloud/Enrichr

Genes (214):
TSC22D1, TMEM196, RAB7B, MAP3K4, GLIPR2, PSTPIP1, TSKU, FBXO32, UTP15, TRIM54, NDEL1, PRKAG2, NDRG1, TRIB1, RECQL5, PLCD1, ELP1, WNK2, MMP9, ST8SIA2, PLIN2, VEGFD, TNFRSF10B, CCL19, ST7,
PRCP, SOCS3, CCL4, RXFP1, NKAIN3, ABCA5, PCSK5, SCG2, PHLDA2, CXCL14, ITGA4, SLCO4A1, BAHD1, ARRDC3, ADRB2, IL1RAP, SPOPL, RERG, NTM, TNC, PKIB, PLA2G4F, LIMA1, ERGIC1, TBC1D24,
DMRT3, CRYBA4, RGR, IL6ST, NMU, NIPAL3, DOCK2, TPST1, S100A10, PCARE, CRYAB, MAST4, TNFRSF10D, TMPRSS7, MT3, TUBB6, MSANTD1, PIK3R5, ASIC1, KIAA0319, CPNE8, RGS10, KCNG4, PFKP, ARHGEF3,
ATP8A1, DAW1, CD44, RIC1, PTN, FSCN1, KCTD9, PDP1, BMP2, CADM2, RCAN1, SRFBP1, CHST1, SLC39A12, BMP4, TIMP2, ERBB4, GADD45B, HTRA1, CCL4L1, TNFRSF10A, PDLIM5, CHSY1, SPRY1, RIC8A,
NOL4L, BFSP1, ANXA11, DUSP5, MALT1, GLDC, HEXB, HSD17B12, SLC9A2, VSX2, NINJ1, DKK1, JUN, MINPP1, PLAA, RNF208, RP2, HOOK1, IRF7, PLSCR1, FREM1, TNFRSF9, SPTLC1, FOCAD, TNFRSF10C,
ANGPTL4, SMO, PPIC, COL6A2, CEP120, DDIT4, RS1, ANXA2P2, TMEM50B, TACR1, APOH, SPRY4, MLLT3, GRTP1, STXBP6, AASS, CERT1, ANGPTL1, FEM1C, PTPRO, MREG, SRL, KCNK1, RASA2, ANKRD6,
STRA6, CHL1, CISH, BTG2, MSH3, SQSTM1, ETV4, PAPSS2, NXPH2, CRYAA, CD47, ANXA2, WDR70, LMO3, FGFR1, PLEKHF1, CDK7, FGFR4, TGFB2, FOS, VPS50, KLHDC8A, LRP12, CDON, PHF2,
MT4, GPNMB, PIEZO2, FXN, ADGRD1, FAM181B, EZR, CCL4L2, SV2B, GRHPR, COL9A2, RPRM, STAT3, MRPS27, CHMP4C, FRMPD4, ARB2A, ATF3, PAM, CXCR4, DUSP1, KLHL32, ARPC1B, FBXO2, NUDT12,
SYT4, CEBPB, FER, TAGLN, NEDD9, PROM1, PPL, TNFRSF1A, MAFA, SMAD6, SNCAIP, LRRN4, CLIP4, TMEM175
